# establishment of skin barrier (GO:0061436)

Organism: Mus musculus
Source: miEAA, GO Annotations indirect mature

microRNAs (75):
mmu-miR-124-5p, mmu-miR-7b-5p, mmu-miR-145a-5p, mmu-miR-148a-3p, mmu-miR-694, mmu-miR-384-3p, mmu-miR-466b-3p, mmu-miR-665-3p, mmu-miR-28a-5p, mmu-miR-3064-3p, mmu-miR-466c-3p, mmu-miR-96-3p, mmu-miR-1199-5p, mmu-miR-15a-5p, mmu-miR-490-5p, mmu-let-7b-5p, mmu-miR-3061-3p, mmu-miR-466o-3p, mmu-miR-3064-5p, mmu-miR-34b-5p, mmu-miR-9-5p, mmu-miR-3065-5p, mmu-miR-129-1-3p, mmu-miR-344e-3p, mmu-miR-466m-3p,
mmu-miR-409-3p, mmu-miR-155-5p, mmu-miR-362-3p, mmu-miR-376b-3p, mmu-miR-125b-1-3p, mmu-miR-1306-5p, mmu-miR-203-3p, mmu-miR-26a-5p, mmu-miR-466i-3p, mmu-miR-1a-3p, mmu-miR-669j, mmu-miR-10a-5p, mmu-miR-3082-5p, mmu-miR-17-5p, mmu-miR-466l-3p, mmu-miR-329-3p, mmu-miR-3071-5p, mmu-miR-129-2-3p, mmu-miR-466p-3p, mmu-miR-340-5p, mmu-miR-1264-3p, mmu-miR-3470b, mmu-miR-344d-3p, mmu-miR-153-3p, mmu-miR-92a-3p,
mmu-miR-24-3p, mmu-miR-448-3p, mmu-miR-3085-3p, mmu-miR-149-5p, mmu-miR-7a-5p, mmu-miR-742-3p, mmu-miR-706, mmu-miR-377-3p, mmu-miR-466f-3p, mmu-miR-539-5p, mmu-miR-10b-5p, mmu-miR-20a-5p, mmu-miR-188-5p, mmu-miR-150-5p, mmu-miR-342-3p, mmu-miR-124-3p, mmu-miR-669i, mmu-miR-1948-3p, mmu-miR-410-3p, mmu-miR-31-5p, mmu-miR-1191a, mmu-miR-708-5p, mmu-miR-1896, mmu-miR-133a-3p, mmu-miR-5101
